# Transient neonatal diabetes mellitus

Organism: Homo sapiens
Source: Enrichr library Jensen DISEASES
Set type: genes associated with a disease
Resource: http://diseases.jensenlab.org/

Genes (11):
NLRP2 GNAS-AS1 MEST DNMT3L KCNQ1OT1 PEG3 KHDC3L FKBP6 ZC2HC1B RASGRF1 ZIM2
